Disease: hereditary spastic paraplegia 56
Species: Rattus norvegicus
Database: Alliance of Genome Resources disease annotations
Description: A hereditary spastic paraplegia that has material basis in mutation in the CYP2U1 gene on chromosome 4q25.
Identifier: DOID:0110808
Synonyms: autosomal recessive spastic paraplegia 56; autosomal recessive spastic paraplegia-56 with or without pseudoxanthoma elasticum; autosomal recessive spastic paraplegia type 56; CYP2U1-RELATED CONDITION; SPG56
Parent terms: is a autosomal recessive disease; is a hereditary spastic paraplegia
Evidence codes: IEA electronic annotation

Associated genes (1):
- Cyp2u1 (cytochrome P450, family 2, subfamily u, polypeptide 1): implicated via orthology, IEA based on CYP2U1 (Hsa)
